Phenotype: decreased number of Rad52 foci at mitotic DNA replication fork barriers
Species: Schizosaccharomyces pombe
Database: PomBase single-locus phenotype annotations
Description: A cell phenotype observed in the vegetative growth phase of the life cycle in which the number of sites at which the protein Rad52 (also called Rad22) accumulates at or near replication fork barriers is lower than normal.
Identifier: FYPO:0006924
Synonyms: decreased number of Rad22 foci at mitotic DNA replication fork barriers; reduced number of Rad52 foci at mitotic DNA replication fork barriers
Parent terms: is a decreased number of Rad52 foci during vegetative growth

Genes whose perturbation gives this phenotype (1):
- elg1 (DNA replication factor C complex subunit Elg1): elg1delta (deletion, microscopy) PMID:31149897
